# D-alanine transmembrane transport

Organism: Danio rerio
Source: Gene Ontology annotations
Aspect: biological process
Evidence codes: IBA biological aspect of ancestor

The process in which D-alanine, the D-enantiomer of 2-aminopropanoic acid,  is transported across a lipid bilayer, from one side of a membrane to the other by means of some agent such as a transporter or pore.

Genes annotated directly (2):
- slc7a10a (solute carrier family 7 member 10a): involved in, IBA
- slc7a10b (solute carrier family 7 member 10b): involved in, IBA

Identifier: GO:0042941
Parent terms: is a amino acid transmembrane transport; is a alanine transport; is a D-amino acid transport; is a carboxylic acid transmembrane transport
